# ZNF131 (zinc finger and BTB domain containing 35)

Organism: Homo sapiens
Source: ChEA3 tissue library, lymphatic
Content: genes co-expressed with the factor in samples of this tissue

Co-expressed genes (300):
ZNF345, ERVK3-1, MRPS31P5, ZNF550, OBI1, NSUN6, POLR1HASP, RP11-1023L17.1, RP11-33B1.1, SMIM8, DCP1A, LRRC37BP1, CHFR, CASP8AP2, LINC00680, ZNF154, ZNF518A, PFN1P8, ZFP90, PARGP1, UBE2Q2P2, SHQ1, RBM4B, MRPS31P4, BMS1P4,
ZC3H10, RP11-15H20.8, RP11-43F13.1, ARMH4, GNRHR, OR7E126P, KIZ, ZNF718, CREB1, PAIP2, PIGBOS1, ALG1L2, ANKRD20A5P, CSNK1G1, EIF4ENIF1, DET1, RP3-465N24.5, MRPL46, NOL12, PARG, RP11-206L10.8, WASHC2EP, RP11-453E17.3, ROCK1, CWC15,
C14orf93, BMS1P7, FAM238A, BEND3P1, AC009120.3, RP11-27I1.4, ENPP7P1, RP11-128B16.5, PFN1P4, PPP1R2, STPG4, GHRL, AC007875.2, TEX21P, ZNF605, VPS11, RP11-73B2.6, TRGV2, LA16C-306E5.2, NBPF5P, MIPEPP3, C10orf143, CTD-2547E10.6, TRGV1, CHMP4A,
R3HDM2, RP11-111F5.5, TMEM191A, RP11-574K11.31, CTD-2666L21.1, GFOD3P, FUT4, ANKRD18CP, ZNF383, CD99P1, CH17-472G23.2, HCG22, MDP1, RP11-303G3.6, CTD-2313N18.7, RP11-343C2.9, ZNF596, PRPF18, TRPC5OS, CCDC180, POLR1H, WDR89, CH17-270A2.2, RP11-885B4.2, PGBD4P3,
HSPA14, PCBP2, WASHC2FP, AC005779.2, HSFY2, RP11-402G3.5, BMS1P2, RPL23AP53, GS1-259H13.13, THTPA, MRPL35P3, EXO5, RP1-172N19.1, TSSK1B, SMURF2P1, SERGEF, DEFB109B, SUGT1P1, RRN3P2, CCDC179, ANOS2P, RP5-937E21.8, IFT70B, HCG27, AC093642.5,
WEE2, TDH, STRIP1, RP11-123K3.4, RP1-283E3.4, AC068279.3, SMIM2, RP13-726E6.2, RNASE11, PRIM2, RP11-763B22.3, AC005154.7, ZNF512, CSPG4P10, RFX4, H2BC1, KCNJ13, CDIPTOSP, ZNF761, AP000304.12, AC096579.13, AC130709.1, DEFB109D, TRGV3, C3orf38,
RP11-402G3.3, TRIM26BP, TMEM191C, AC092835.2, RP11-505K9.4, RP4-777O23.3, BBOF1, CXorf51B, RRN3P3, HMGB3P20, RP11-894J14.5, SPDYE18, FAM236A, TUBA3C, FIGNL2, UBE2Q2P1, KIF27, AC010980.2, ZC3H6, CST13P, PPP1R2B, CTB-161M19.2, CFAP99, RIOX1, RPL23AP1,
RP11-382B18.5, FER1L5, AF011889.5, SLC71A3P, ZNF337, PSPC1P1, NUPR2, TZMP1, ZNF529, RP11-756A22.7, RP3-511B24.5, C16orf82, PGAM2, RP11-141C7.2, PDZK1P1, ERCC4, TET1, RP3-461F17.3, TPTE, RP11-343C2.7, XX-FW81066F1.2, RP11-89K11.1, RP1-302G2.5, CAPN3, RP11-6B6.3,
RP11-407P15.1, EMG1, RP11-496H1.1, C6orf47, GPR79P, OR7E47P, CATSPERZ, RPL7P42, LASP1NB, BMS1, RP11-392E22.5, NBPF1, RP11-795F19.5, RPL23AP87, AC004381.8, RP11-262H14.11, HAUS5, AC010547.9, RNY4P13, ZC3H12B, MATN1, RP11-106M3.2, NBDY, PAGE2B, LRRC7,
CCDC200, RP11-508N22.9, RP11-23J9.7, OR7E38P, RP11-204M4.2, CSPG4P11, RP11-6L6.2, RP11-690I21.3, SAPCD1, LRRC77P, RP13-33H18.1, TMEM265, IDSP1, AC007228.8, CCDC150P1, RP11-252A24.2, ATE1OSP, RP11-475I24.9, AC092651.1, RPS21P4, ESRRAP2, GAPDHS, CSPG4P5, BMS1P3, RP4-614O4.11,
RP11-643G16.4, SUGT1P2, ZNF705A, CEP164P1, AGAP7P, CH17-478G19.2, GPN1, ACYP2, STARD5, SRP54-AS1, ERICH6, NR2E3, SLC25A24P1, BANP, PFN1P3, RFPL3S, ZBTB45P1, TTC36, FDPSP7, RP11-574E24.3, GOLGA8M, RBBP4P2, SVIL2P, ADAM7, ST3GAL1P1,
RP11-322N21.2, SUGT1, NKAPP1, GANC, SUZ12P1, ALX3, LRRC37A6P, ADAM20P1, RP11-113C12.4, GCSHP3, ZNF705EP, ULK4P2, SSUH2, PPP1R2P1, RP11-346J10.2, RP11-100G15.12, AC016582.2, TUBA3E, RP11-84A14.6, RP11-69A21.2, RP11-192I24.1, GLUD1P2, RP11-23J9.6, RP11-295P9.13, GLUD1P3
